Engrafted macrophage, Brain
Mus musculus, CellMarker 2.0

Papers: MAC2 is a long-lasting marker of peripheral cell infiltrates into the mouse CNS after bone marrow transplantation and coronavirus infection. Glia 2022 (PMID 35025109)
Tissue: Brain
Condition: normal

Marker genes (7):
- Apoe (apolipoprotein E): experiment (PMID 35025109)
- Ccr2 (C-C motif chemokine receptor 2): experiment (PMID 35025109)
- Cd38 (CD38 antigen): experiment (PMID 35025109)
- Clec12a (C-type lectin domain family 12, member a): experiment (PMID 35025109)
- Itgal (integrin alpha L): reported as Cd11a; experiment (PMID 35025109)
- Mrc1 (mannose receptor, C type 1): experiment (PMID 35025109)
- Ms4a7 (membrane-spanning 4-domains, subfamily A, member 7): experiment (PMID 35025109)
